Organism: Homo sapiens
Source: Enrichr library Virus-Host PPI P-HIPSTer 2020
Set type: human proteins that interact, or are predicted to interact, with a virus or viral protein
Resource: http://phipster.org/

Genes (53):
YWHAB, EZR, TK1, CTNNB1, GSK3B, VHL, YWHAG, TRAF2, EP300, VCP, SQSTM1, STAT3, TP53, EVL, FN1, YWHAE, TERF2, CUL1, MSN, SUMO2, DIAPH1, ESR1, CUL3, HSP90AA1, CALR,
GRB2, YWHAH, SRC, SRPK2, WASF1, ATM, VARS1, CD8A, FASLG, VCAM1, YWHAZ, CBX5, CSNK2A1, NPM1, SFN, TAP2, TRIB3, TERF1, BRCA1, HSP90AB1, TARS1, PLEC, LILRB1, CDK2, SORBS2,
STAT1, BAG3, YWHAQ

Gene list: Norovirus GII/Hu/JP/2001/GII.P22_GII.5/Saitama/T49 full_polyprotein 1..1711
